rRNA (guanine-N7)-methylation
Arabidopsis thaliana, Gene Ontology annotations

The addition of a methyl group to the N7 atom in the base portion of a guanine nucleotide residue in an rRNA molecule.

Identifier: GO:0070476
Parent terms: is a RNA (guanine-N7)-methylation; is a rRNA base methylation
Aspect: biological process
Evidence codes: IEA electronic annotation

Genes annotated directly (2):
- AT5G50110 (S-adenosyl-L-methionine-dependent methyltransferases superfamily protein): involved in, IEA
- RID2 (S-adenosyl-L-methionine-dependent methyltransferases superfamily protein): involved in, IEA
